Organism: Sus scrofa
Source: Gene Ontology annotations
Aspect: cellular component
Further genes annotated only to more specific terms: 622
Evidence codes: EXP inferred from experiment; IBA biological aspect of ancestor; IEA electronic annotation; ISS sequence or structural similarity

Genes annotated directly (22):
- MESD (mesoderm development LRP chaperone): is active in, IEA | located in, IEA
- ADPGK (ADP dependent glucokinase): is active in, IBA | part of, IEA
- MTTP (microsomal triglyceride transfer protein): is active in, IBA | located in, IEA; ISS
- ERGIC1: located in, IEA | is active in, IBA
- HSD17B3 (hydroxysteroid 17-beta dehydrogenase 3): is active in, IBA; IEA | located in, IEA
- SIRT6 (sirtuin 6): is active in, IEA | located in, IEA
- LEMD2 (LEM domain nuclear envelope protein 2): colocalizes with, IEA
- PRXL2B (peroxiredoxin like 2B): located in, IEA; ISS (part of motor neuron; part of ventral root of spinal cord; part of glial cell; part of spinal cord; part of dorsal horn of spinal cord) PMID:18006499
- UFSP2 (UFM1 specific peptidase 2): is active in, IBA; IEA | located in, IEA
- MYO5A (myosin VA): colocalizes with, IEA
- RSAD2 (radical S-adenosyl methionine domain containing 2): is active in, IBA | located in, IEA; ISS | part of, IEA
- PCK1 (phosphoenolpyruvate carboxykinase 1): is active in, IEA | located in, ISS; IEA
- RPL34 (ribosomal protein L34): located in, EXP PMID:24930395; IEA
- HMOX1 (heme oxygenase 1): is active in, IBA | located in, IEA; ISS
- KCNQ1 (potassium voltage-gated channel subfamily Q member 1): colocalizes with, ISS | located in, ISS; IEA
- SPAST (spastin): colocalizes with, IEA; ISS | located in, IEA
- ANKRD13C (ankyrin repeat domain 13C): colocalizes with, IBA | located in, IEA
- TLR9 (toll like receptor 9): is active in, IEA | located in, ISS; IEA
- MLC1 (modulator of VRAC current 1): is active in, IBA | located in, ISS; IEA
- RPL21 (ribosomal protein L21): located in, EXP PMID:24930395; IEA
- RAB1A (RAB1A, member RAS oncogene family): is active in, IBA | located in, ISS; IEA
- ERO1A: is active in, IEA | located in, IEA; ISS

Genes annotated directly: located in, IEA (505):
A0A286ZVF0, A0A287AGF2, A0A287AUI6, A0A287B5X4, A0A8W4FL82, A1CF, ABCA4, ABCA8, ABCB6, ACO1, ACSBG1, ACSL3, ACSL6, ADAMTS9, AGA, AGPAT1, AGPAT3, AGR2, AHSA1, AIFM3, ALDH3A1, AMBRA1, APBB2, APH1A, APOB,
APOE, AQP11, AQP5, ARB2A, ARCN1, ARSA, ARSE, ARSG, ASB11, ATF6, ATG2B, ATG4B, ATL1, ATL2, ATP10A, ATP10B, ATP10D, ATP2A2, ATP2B2, ATP8A1, ATP8B1, AUP1, B3GALNT2, BACE1, BAK1,
BAX, BCAP29, BCAP31, BCL2L10, BECN1, BFAR, BOK, BRSK2, BSCL2, C18orf32, C19orf12, CALCRL, CALR, CALR3, CALU, CAMLG, CANX, CATSPER3, CAV3, CAVIN1, CCDC47, CCDC88A, CCDC88B, CD1D, CD27,
CD320, CD74, CEMIP, CERT1, CGRRF1, CHI3L2, CIB1, CIDEC, CISD2, CKAP4, CLCC1, CLEC14A, CLGN, CLN3, CLN5, CLN6, CLPTM1L, CNBP, CNPY3, COL11A1, COL15A1, COL26A1, COL6A1, COMT, CPED1,
CPQ, CPT1C, CRAT, CREB3, CREB3L1, CREB3L2, CREG2, CRELD2, CTSW, CTSZ, CTTN, CYB561D2, CYB5R3, DBI, DDOST, DDRGK1, DDX41, DERL2, DERL3, DHCR24, DHCR7, DHH, DNAJB12, DNAJB14, DNAJB9,
DNAJC1, DNAJC10, DNAJC18, DNASE1L1, DNASE1L3, DPM3, DSE, DTNBP1, DUOXA2, DUS2, ECPAS, EDEM1, EHD4, ELOVL1, ELOVL2, ELOVL3, ELOVL4, ELOVL5, ELOVL6, ELOVL7, EMC1, EMC2, EMC6, EMD, ENTPD5,
ERAP1, ERAP2, ERGIC2, ERLEC1, ERLIN2, ERN1, ERO1B, ESYT1, EXT1, EXTL2, EXTL3, FAIM2, FAM20A, FDFT1, FGD4, FGFR3, FGFR4, FIBIN, FKBP10, FKBP14, FKBP7, FKTN, FMO5, FNDC4, FOS,
FURIN, GANAB, GBA2, GDPD3, GET3, GGH, GHDC, GIGYF2, GLYATL2, GPAA1, GPC2, GPER1, GPR37, GRAMD1B, GRIK5, GRIN2A, GRINA, GSG1, HACD2, HACD3, HACD4, HACE1, HADHB, HAX1, HDLBP,
HERPUD1, HM13, HRC, HS1BP3, HSD17B11, HSD17B12, HSD17B13, HSD17B7, HSPA5, HTT, HYOU1, I3LRN8, IER3IP1, IFIT2, IHH, IKBIP, INPP5K, ITGA5, ITGA8, ITPR1, ITPR2, ITPR3, JMJD8, JPH1, JPH2,
JPH4, KCNG3, KCNJ12, KDELR3, KDR, KDSR, KEAP1, LACC1, LARS1, LCLAT1, LCN2, LCTL, LDAH, LMAN1, LNPK, LOC100510975, LOC100624032, LOXL2, LRAT, LRP2, LRP5, LRP6, LRPAP1, LRRC8C, LRRK2,
LRRTM1, LSG1, LYNX1, LYPLA1, MAGT1, MAMDC2, MAP2K1, MAP2K2, MARCHF2, MARCHF5, MARCHF6, MBOAT4, MBOAT7, MCFD2, MINAR2, MMP27, MOGAT1, MOGS, MOSPD2, MTMR9, MYLK2, NAT8, NBAS, NBEAL2, NCK1,
NCK2, NCSTN, NOTCH1, NOTCH2, NOTCH3, NOTCH4, NOX4, NRROS, NSG1, NT5C3A, ORMDL1, ORMDL2, ORMDL3, OS9, OSTC, P2RY13, P4HA1, P4HA2, P4HA3, P4HB, PACS2, PANX1, PARK7, PARP16, PCSK9,
PDCL3, PEDS1, PEF1, PEX16, PGS1, PHEX, PHTF1, PHTF2, PIEZO1, PIGG, PINK1, PIP4K2C, PKD1, PKD2L1, PKHD1, PLA2G2A, PLCD4, PLD3, PLEKHF2, PLPP2, PMEL, POFUT2, POGLUT1, PPIB, PPT1,
PRKCA, PRKCE, PROM1, PSEN1, PSEN2, PSENEN, PSMF1, PTGIS, PTGS2, PTN, PTPN2, PUM3, PXDN, RAB32, RAB3GAP1, RAP1GDS1, RAPGEF3, RASGRF2, RDH14, REEP4, RETREG1, RETREG2, RETREG3, RHBDF1, RINT1,
RIPK2, RNF122, RNF13, RNF139, RNF19B, RPL18, RPL28, RPL38, RPN1, RPS14, RPS20, RPS26, RPS27A, RPS27L, RPS3A, RPS8, RRBP1, RTN4, RTN4R, SAMD8, SAR1A, SARAF, SCARA3, SCD, SDF2,
SDF2L1, SEC16A, SEC23B, SEC23IP, SEC31A, SEC61A1, SEC63, SEL1L, SELENOS, SERAC1, SEZ6L2, SGPP1, SGPP2, SHH, SLC10A7, SLC22A13, SLC26A11, SLC27A1, SLC27A4, SLC27A5, SLC35B1, SLC35D1, SLC35D3, SLC36A1, SLC39A7,
SMO, SMPD3, SNX10, SOAT1, SOAT2, SPCS3, SPHK2, SPINK5, SPTSSA, SQSTM1, SREBF2, SRP54, SRP68, SRP72, SSR2, SSR4, STAU2, STC2, STING1, STOM, STT3B, STUB1, SULF1, SULF2, SURF4,
SV2A, SYVN1, TAFA1, TAP1, TAP2, TAS2R16, TBC1D20, TBXAS1, TCL1A, TENM2, TEX264, TGM2, THBS1, THBS4, TICAM2, TLR7, TM7SF2, TMBIM6, TMC6, TMC8, TMCC2, TMCC3, TMEM100, TMEM117, TMEM120A,
TMEM132A, TMEM258, TMEM50A, TMEM50B, TMPRSS3, TMTC1, TMTC2, TMX1, TOMT, TOR1A, TOR1B, TOR3A, TP63, TP73, TPBG, TPD52, TRAPPC2L, TRAPPC3, TRAPPC3L, TRAPPC4, TRAPPC5, TRAPPC6A, TREX1, TRIM59, TRPM1,
TRPM4, TSPO2, TUNAR, UBQLN1, UBQLN4, UBXN2A, UBXN2B, UBXN8, UFL1, UNC93B1, USP25, VASH1, VCAM1, VCPIP1, VHL, VKORC1, VKORC1L1, VMA12, VRK2, VTN, WFS1, WNT3, XBP1, YIPF6, YKT6,
YTHDC2, ZDHHC13, ZFYVE1, ZFYVE27, ZW10

Genes annotated directly: is active in, IBA | located in, IEA (134):
- ACER1 (alkaline ceramidase 1)
- ACSL1 (acyl-CoA synthetase long chain family member 1)
- ALOX5AP (arachidonate 5-lipoxygenase activating protein)
- AMFR (autocrine motility factor receptor)
- ANKLE2 (ankyrin repeat and LEM domain containing 2)
- ARV1 (ARV1 homolog, fatty acid homeostasis modulator)
- ASPH (aspartate beta-hydroxylase)
- ATP11A (ATPase phospholipid transporting 11A)
- ATP11B (ATPase phospholipid transporting 11B (putative))
- BNIP1 (BCL2 interacting protein 1)
- BNIP3L (BCL2 interacting protein 3 like)
- CASQ1 (calsequestrin 1)
- CDC50A (cell division cycle 50 P4-ATPase accessory subunit A)
- CDKAL1 (CDK5 regulatory subunit associated protein 1 like 1)
- CERS3 (ceramide synthase 3)
- CERS5 (ceramide synthase 5)
- CERS6 (ceramide synthase 6)
- CES1 (carboxylesterase 1)
- CLN8 (CLN8 transmembrane ER and ERGIC protein)
- CRTAP (cartilage associated protein)
- CST7 (cystatin F)
- CYB5R4 (cytochrome b5 reductase 4)
- DNAJB11 (DnaJ heat shock protein family (Hsp40) member B11)
- DNAJC3 (DnaJ heat shock protein family (Hsp40) member C3)
- EBPL (EBP like)
- EDEM2 (ER degradation enhancing alpha-mannosidase like protein 2)
- EDEM3 (ER degradation enhancing alpha-mannosidase like protein 3)
- ERGIC3 (ERGIC and golgi 3)
- ERN2
- ERP29
- FA2H (fatty acid 2-hydroxylase)
- FAF2 (Fas associated factor family member 2)
- FATE1 (fetal and adult testis expressed 1)
- FICD (FIC domain protein adenylyltransferase)
- FKBP2 (FKBP prolyl isomerase 2)
- FKBP9 (FKBP prolyl isomerase 9)
- G6PC2 (glucose-6-phosphatase catalytic subunit 2)
- G6PC3 (glucose-6-phosphatase catalytic subunit 3)
- GDF1 (growth differentiation factor 1)
- GIMAP8 (GTPase, IMAP family member 8)
- GOLT1A (golgi transport 1A)
- GPAT3 (glycerol-3-phosphate acyltransferase 3)
- GPAT4 (glycerol-3-phosphate acyltransferase 4)
- HHAT (hedgehog acyltransferase)
- HMGCLL1 (3-hydroxy-3-methylglutaryl-CoA lyase like 1)
- ICMT (isoprenylcysteine carboxyl methyltransferase)
- INSIG1 (insulin induced gene 1)
- INSIG2 (insulin induced gene 2)
- KCNRG (potassium channel regulator)
- KDELR1
- KDELR2
- KLHL14 (kelch like family member 14)
- LIMK2 (LIM domain kinase 2)
- LOC100525350 (polyprenal reductase)
- LOC102164641 (zDHHC palmitoyltransferase 4)
- LOC110256581 (protein O-linked-mannose beta-1,4-N-acetylglucosaminyltransferase 2)
- LOC110261008 (very-long-chain 3-oxoacyl-CoA reductase-B)
- LPCAT1 (lysophosphatidylcholine acyltransferase 1)
- LPCAT2 (lysophosphatidylcholine acyltransferase 2)
- LPCAT4 (lysophosphatidylcholine acyltransferase 4)
- LTC4S (leukotriene C4 synthase)
- MGAT4D (MGAT4 family member D)
- NDFIP2 (Nedd4 family interacting protein 2)
- NECAB3 (N-terminal EF-hand calcium binding protein 3)
- NENF (neudesin neurotrophic factor)
- P3H1 (prolyl 3-hydroxylase 1)
- P3H2 (prolyl 3-hydroxylase 2)
- P3H4 (prolyl 3-hydroxylase family member 4 (inactive))
- PCYT1A (phosphate cytidylyltransferase 1A, choline)
- PDIA3 (protein disulfide isomerase family A member 3)
- PDIA4 (protein disulfide isomerase family A member 4)
- PGRMC2 (progesterone receptor membrane component 2)
- PNLDC1 (PARN like ribonuclease domain containing exonuclease 1)
- PNPLA7 (patatin like phospholipase domain containing 7)
- POFUT1 (protein O-fucosyltransferase 1)
- POMT1 (protein O-mannosyltransferase 1)
- POMT2 (protein O-mannosyltransferase 2)
- PPP1R15A (protein phosphatase 1 regulatory subunit 15A)
- PRDX4 (peroxiredoxin 4)
- PRSS50 (serine protease 50)
- PSMG1 (proteasome assembly chaperone 1)
- PTPN1 (protein tyrosine phosphatase non-receptor type 1)
- RCN1 (reticulocalbin 1)
- RCN2 (reticulocalbin 2)
- RCN3 (reticulocalbin 3)
- RHBDD1 (rhomboid domain containing 1)
- RIC3 (RIC3 acetylcholine receptor chaperone)
- RNF103 (ring finger protein 103)
- RNF5 (ring finger protein 5)
- RNFT1 (ring finger protein, transmembrane 1)
- SERP1
- SERP2
- SERPINH1 (serpin family H member 1)
- SEZ6 (seizure related 6 homolog)
- SEZ6L (seizure related 6 homolog like)
- SGPL1 (sphingosine-1-phosphate lyase 1)
- SHISA5 (shisa family member 5)
- SIGMAR1 (sigma non-opioid intracellular receptor 1)
- SIL1 (SIL1 nucleotide exchange factor)
- SPTLC1 (serine palmitoyltransferase long chain base subunit 1)
- STIM2 (stromal interaction molecule 2)
- STX18 (syntaxin 18)
- SUMF1 (sulfatase modifying factor 1)
- SUMF2 (sulfatase modifying factor 2)
- TECR (trans-2,3-enoyl-CoA reductase)
- TECRL (trans-2,3-enoyl-CoA reductase like)
- TLCD3B (TLC domain containing 3B)
- TMED1 (transmembrane p24 trafficking protein 1)
- TMED10 (transmembrane p24 trafficking protein 10)
- TMED2 (transmembrane p24 trafficking protein 2)
- TMED3 (transmembrane p24 trafficking protein 3)
- TMED9 (transmembrane p24 trafficking protein 9)
- TMEM129 (transmembrane protein 129, E3 ubiquitin ligase)
- TMEM151A (transmembrane protein 151A)
- TMEM203 (transmembrane protein 203)
- TMEM214 (transmembrane protein 214)
- TMEM259 (transmembrane protein 259)
- TMEM35A (transmembrane protein 35A)
- TMEM98 (transmembrane protein 98)
- TMF1 (TATA element modulatory factor 1)
- TMTC3 (transmembrane O-mannosyltransferase targeting cadherins 3)
- TMTC4 (transmembrane O-mannosyltransferase targeting cadherins 4)
- TXNDC12 (thioredoxin domain containing 12)
- UBE2G2 (ubiquitin conjugating enzyme E2 G2)
- UBIAD1 (UbiA prenyltransferase domain containing 1)
- UBXN4 (UBX domain protein 4)
- USE1 (unconventional SNARE in the ER 1)
- ZDHHC14 (zinc finger DHHC-type palmitoyltransferase 14)
- ZDHHC19 (zinc finger DHHC-type palmitoyltransferase 19)
- ZDHHC2 (zinc finger DHHC-type palmitoyltransferase 2)
- ZDHHC22 (zinc finger DHHC-type palmitoyltransferase 22)
- ZDHHC6 (zinc finger DHHC-type palmitoyltransferase 6)
- ZDHHC9 (zinc finger DHHC-type palmitoyltransferase 9)
- ZFAND2B (zinc finger AN1-type containing 2B)

Genes annotated directly: part of, IEA (5):
- SLC35B4 (solute carrier family 35 member B4)
- CNR2 (cannabinoid receptor 2)
- UVRAG (UV radiation resistance associated)
- CRABP2 (cellular retinoic acid binding protein 2)
- BET1 (Bet1 golgi vesicular membrane trafficking protein)

Genes annotated directly: is active in, IBA (99):
LOC110258087 VMA22 TMED6 CDC50B ZFAND2A TMED7 SDF4 LOC100520329 A0A5G2R2A0 SMPD2 P3H3 RNF149 ALG3 LOC110256000 COPG2 COPG1 PIGW CASQ2 HHATL ACBD6 CNPY2 PDILT STIM1 A0A8D1I9E9 KSR1
SMIM14 TMEM33 HSP90B1 LOC403333 ATP2C1 RAB43 SSR3 ACSL5 ZDHHC11 PLOD3 ZDHHC3 LOC100524609 TMED4 ZDHHC18 MAN1B1 ERP27 ALG10 DHDDS ALG1 TXNDC5 TEX2 GIMAP2 ACSL4 CYP19A1 A0A5G2QRP7
ZDHHC1 TMED11 PLOD2 ZDHHC23 MAN1A1 STARD4 SSR1 LOC100736962 PORCN RESP18 ZDHHC24 BNIP3 MGAT4A MAN1A2 MGAT4B PPP1R15B UBXN10 TMX3 GIMAP1 A0A5G2R6H6 ATP2C2 EI24 NSDHL LOC100519177 PIGP
SHISA2 ZDHHC20 PNPLA6 PDIA5 PGRMC1 ZDHHC7 HSPBP1 ZDHHC21 USO1 NDFIP1 MAN1C1 LPGAT1 PIGQ LPCAT2B PLOD1 TLCD3A ZDHHC15 MRAP TLCD4 DPM2 TMED5 CERS2 TBC1D30 CYP19A2

Genes annotated directly: located in, IEA; ISS (16):
- HMGCR (3-hydroxy-3-methylglutaryl-CoA reductase)
- SELENOK (selenoprotein K)
- VAPB (VAMP associated protein B and C)
- CLU (clusterin)
- AMBP (alpha-1-microglobulin/bikunin precursor)
- PROC (protein C, inactivator of coagulation factors Va and VIIIa)
- NPC1 (NPC intracellular cholesterol transporter 1)
- DUOX1 (dual oxidase 1)
- APP (amyloid beta precursor protein)
- GBA1 (glucosylceramidase beta 1)
- VCP (valosin containing protein)
- CHI3L1 (chitinase 3 like 1)
- ZP2 (zona pellucida glycoprotein 2)
- CLIC1 (chloride intracellular channel 1)
- HYAL3 (hyaluronidase 3)
- VWF (von Willebrand factor)

Genes annotated directly: is active in, IBA; IEA (5):
- H6PD (hexose-6-phosphate dehydrogenase/glucose 1-dehydrogenase)
- METTL9 (methyltransferase 9, His-X-His N1(pi)-histidine)
- RNF115 (ring finger protein 115)
- SAYSD1 (SAYSVFN motif domain containing 1)
- TMEM97 (transmembrane protein 97)

Genes annotated directly: is active in, IEA (22):
- CIDEB (cell death inducing DFFA like effector b)
- MAPKAP1 (MAPK associated protein 1)
- ACAT1 (acetyl-CoA acetyltransferase 1)
- HSD17B6 (hydroxysteroid 17-beta dehydrogenase 6)
- POFUT4 (protein O-fucosyltransferase 4)
- SPG11 (SPG11 vesicle trafficking associated, spatacsin)
- PDCL2 (phosducin like 2)
- EIF2AK3 (eukaryotic translation initiation factor 2 alpha kinase 3)
- UMOD (uromodulin)
- HSD17B8 (hydroxysteroid 17-beta dehydrogenase 8)
- GUSB (glucuronidase beta)
- SELENON (selenoprotein N)
- TAB3 (TGF-beta activated kinase 1 (MAP3K7) binding protein 3)
- DBNDD2 (dysbindin domain containing 2)
- MTOR (mechanistic target of rapamycin kinase)
- TGDS (TDP-glucose 4,6-dehydratase)
- CYP17A1 (cytochrome P450 family 17 subfamily A member 1)
- HSD11B1 (hydroxysteroid 11-beta dehydrogenase 1)
- TIMM50 (translocase of inner mitochondrial membrane 50)
- ZNRF4 (zinc and ring finger 4)
- VPS13A (vacuolar protein sorting 13 homolog A)
- POFUT3 (protein O-fucosyltransferase 3)

Genes annotated directly: located in, ISS; IEA (9):
- AHCY (adenosylhomocysteinase)
- ANGEL1 (angel homolog 1)
- DPM1 (dolichyl-phosphate mannosyltransferase subunit 1, catalytic)
- GJA1 (gap junction protein alpha 1)
- GLUD1 (glutamate dehydrogenase 1)
- NPC2 (NPC intracellular cholesterol transporter 2)
- OAS1 (2'-5'-oligoadenylate synthetase 1)
- RPN2 (ribophorin II)
- TP53 (tumor protein p53)

Genes annotated directly: located in, ISS (4):
- CAV1 (caveolin 1)
- MGST1 (microsomal glutathione S-transferase 1)
- DUOX2 (dual oxidase 2)
- PDE2A (phosphodiesterase 2A)

GO term: endoplasmic reticulum
The irregular network of unit membranes, visible only by electron microscopy, that occurs in the cytoplasm of many eukaryotic cells. The membranes form a complex meshwork of tubular channels, which are often expanded into slitlike cavities called cisternae. The ER takes two forms, rough (or granular), with ribosomes adhering to the outer surface, and smooth (with no ribosomes attached).
Identifier: GO:0005783
Synonyms: ER
Parent terms: is a intracellular membrane-bounded organelle; part of cytoplasm; part of endomembrane system
Child terms with annotated genes: endoplasmic reticulum lumen (76); smooth endoplasmic reticulum (15); rough endoplasmic reticulum (72); sarcoplasmic reticulum (46); endoplasmic reticulum quality control compartment (9); endoplasmic reticulum exit site (19); perinuclear endoplasmic reticulum (13); endoplasmic reticulum subcompartment (912); endoplasmic reticulum protein-containing complex (101)
